Gene set: PSG3
Species: Homo sapiens
Database: Harmonizome dataset Pathway Commons Protein-Protein Interactions
Description: pregnancy specific beta-1-glycoprotein 3. The human pregnancy-specific glycoproteins (PSGs) are a family of proteins that are synthesized in large amounts by placental trophoblasts and released into the maternal circulation during pregnancy. Molecular cloning and analysis of several PSG genes has indicated that the PSGs form a subgroup of the carcinoembryonic antigen (CEA) gene family, which belongs to the immunoglobulin superfamily of genes. Members of the CEA family consist of a single N domain, with structural similarity to the immunoglobulin variable domains, followed by a variable number of immunoglobulin constant-like A and/or B domains. Most PSGs have an arg-gly-asp (RGD) motif, which has been shown to function as an adhesion recognition signal for several integrins, in the N-terminal domain (summary by Teglund et al., 1994 [PubMed 7851896]). For additional general information about the PSG gene family, see PSG1 (MIM 176390).[supplied by OMIM, Oct 2009] (NCBI Entrez Gene Database, 5671)
Link: http://www.ncbi.nlm.nih.gov/gene/5671
Set type: interacting protein
Association: protein-protein associations from low-throughput or high-throughput protein-protein interaction data
Measurement: association by data aggregation

Genes (4):
- ATF7IP (activating transcription factor 7 interacting protein)
- TENT5A (terminal nucleotidyltransferase 5A)
- PRKD2 (protein kinase D2)
- SKIL (SKI like proto-oncogene)
